periodontitis
Caenorhabditis elegans, Alliance of Genome Resources disease annotations

A periodontal disease characterized by progressive destruction of the tooth-supporting apparatus including clinical attachment loss, alveolar bone loss, periodontal pocketing, and gingival bleeding, that is associated with inflammation and dysbiotic plaque biofilms.

Identifier: DOID:824
Synonyms: chronic pericementitis; pericementitis
Parent terms: is a bacterial infectious disease; is a periodontal disease
Child terms with annotated genes: aggressive periodontitis (8)
Evidence codes: IEA electronic annotation

Associated genes (22):
- zmp-6 (Peptidase metallopeptidase domain-containing protein): marker via orthology, IEA based on Mmp13 (Rno), Mmp3 (Rno)
- K03B8.6 (uncharacterized protein): implicated via orthology, IEA based on Mmp9 (Rno)
- apl-1 (Amyloid-beta-like protein): marker via orthology, IEA based on APP (Hsa)
- twk-46 (Two pore potassium channel protein sup-9): implicated via orthology, IEA based on KCNK1 (Hsa)
- gst-23 (Glutathione S-transferase): implicated via orthology, IEA based on GSTM1 (Hsa)
- F26E4.7 (FAS1 domain-containing protein): marker via orthology, IEA based on Postn (Rno)
- gst-10 (Glutathione S-transferase P 10;glutathione transferase): implicated via orthology, IEA based on GSTM1 (Hsa)
- F11E6.8 (Protein kinase domain-containing protein;Serine-threonine/tyrosine-protein kinase catalytic domain-containing protein): marker via orthology, IEA based on Met (Rno)
- ced-10 (Ras-related protein ced-10): marker via orthology, IEA based on RAC2 (Hsa)
- C06E8.5 (Lipid-binding serum glycoprotein C-terminal domain-containing protein): marker via orthology, IEA based on Lbp (Rno)
- gap-2 (Ras GTPase-activating protein gap-2): implicated via orthology, IEA based on DAB2IP (Hsa)
- zmp-2 (Matrix metalloproteinase-B): implicated via orthology, IEA based on Mmp9 (Rno)
- zmp-3 (Matrix metalloproteinase-C): implicated via orthology, IEA based on Mmp9 (Rno)
- hmg-1.2 (High mobility group protein 1.2): marker via orthology, IEA based on Hmgb1 (Rno)
- zmp-5 (Peptidase metallopeptidase domain-containing protein): marker via orthology, IEA based on MMP1 (Hsa), MMP2 (Hsa), Mmp13 (Rno), Mmp2 (Rno), Mmp3 (Rno) | implicated via orthology, IEA based on MMP1 (Hsa), Mmp2 (Rno); IEA based on MMP1 (Hsa)
- T19C3.5 (LBP/BPI/CETP family protein): marker via orthology, IEA based on Lbp (Rno)
- C05C9.1 (BPI2 domain-containing protein): marker via orthology, IEA based on Lbp (Rno)
- nep-2 (Neprilysin-2): marker via orthology, IEA based on MME (Hsa)
- F01G10.10 (BPI2 domain-containing protein): marker via orthology, IEA based on Lbp (Rno)
- daf-12 (Nuclear hormone receptor HR3;Nuclear hormone receptor family member daf-12): implicated via orthology, IEA based on VDR (Hsa)
- pat-3 (Integrin beta pat-3): marker via orthology, IEA based on ITGB2 (Hsa)
- nhr-48 (Nuclear hormone receptor family member nhr-48;Nuclear receptor domain-containing protein): implicated via orthology, IEA based on VDR (Hsa)

Further genes annotated to more specific terms (5):
cyn-1 cyn-7 T22F3.12 cyn-2 cyn-3
